1-BENZYLMALEIMIDE
Homo sapiens, DGIdb

Targets (6):
- IDH1 (isocitrate dehydrogenase (NADP(+)) 1): DTC
- PLK1 (polo like kinase 1): DTC
- EHMT2 (euchromatic histone lysine methyltransferase 2): DTC
- NFE2L2 (NFE2 like bZIP transcription factor 2): DTC
- VDR (vitamin D receptor): DTC
- KDM4A (lysine demethylase 4A): DTC
